macrophage colony-stimulating factor receptor binding
Bos taurus, Gene Ontology annotations

Binding to a macrophage colony-stimulating factor receptor.

Identifier: GO:0005157
Synonyms: M-CSF receptor binding; macrophage colony stimulating factor receptor binding
Parent terms: is a cytokine receptor binding
Aspect: molecular function
Evidence codes: IBA biological aspect of ancestor; IEA electronic annotation; ISS sequence or structural similarity

Genes annotated directly (1):
- IL34 (interleukin 34): enables, IEA; IBA; ISS PMID:18467591
